transepithelial transport
Macaca mulatta, Gene Ontology annotations

The directed movement of a substance from one side of an epithelium to the other.

Identifier: GO:0070633
Parent terms: is a transport
Child terms with annotated genes: transepithelial chloride transport (6); epithelial fluid transport (6); transepithelial ammonium transport (4)
Aspect: biological process
Evidence codes: IEA electronic annotation

Genes annotated directly: involved in, IEA (5):
PRKD1 GOLGA1 ABCC1 CXADR PARP12

Further genes annotated to more specific terms (15):
- BEST1 (bestrophin 1)
- SLC12A2 (solute carrier family 12 member 2)
- CLCN7 (chloride voltage-gated channel 7)
- SLC26A6 (solute carrier family 26 member 6)
- CFTR (CF transmembrane conductance regulator)
- SLC9A4 (solute carrier family 9 member A4)
- OSTM1 (osteoclastogenesis associated transmembrane protein 1)
- ITPR1 (inositol 1,4,5-trisphosphate receptor type 1)
- AHCYL1 (adenosylhomocysteinase like 1)
- P2RY4 (pyrimidinergic receptor P2Y4)
- RHCG (Rh family C glycoprotein)
- PKP1 (plakophilin 1)
- SLC5A1 (solute carrier family 5 member 1)
- RHBG (Rh family B glycoprotein)
- CLDN18 (claudin 18)
